Organism: Homo sapiens
Source: Harmonizome dataset GO Biological Process Annotations
Set type: biological process
Association: gene-biological process associations from curated gene annotations
Measurement: association by literature curation

Genes (31):
- GPR21 (G protein-coupled receptor 21)
- STAT5B (signal transducer and activator of transcription 5B)
- ATP8A2 (ATPase phospholipid transporting 8A2)
- NIPBL (NIPBL cohesin loading factor)
- GHRL (ghrelin and obestatin prepropeptide)
- SPTBN4 (spectrin beta, non-erythrocytic 4)
- CELF1 (CUGBP Elav-like family member 1)
- POU3F2 (POU class 3 homeobox 2)
- IKZF1 (IKAROS family zinc finger 1)
- CREB1 (cAMP responsive element binding protein 1)
- SLC6A3 (solute carrier family 6 member 3)
- DIO3 (iodothyronine deiodinase 3)
- STAT5A (signal transducer and activator of transcription 5A)
- CHD7 (chromodomain helicase DNA binding protein 7)
- HSF1 (heat shock transcription factor 1)
- BCL2 (BCL2 apoptosis regulator)
- POU1F1 (POU class 1 homeobox 1)
- DRD2 (dopamine receptor D2)
- MKKS (MKKS centrosomal shuttling protein)
- GH1 (growth hormone 1)
- GHRHR (growth hormone releasing hormone receptor)
- BBS2 (Bardet-Biedl syndrome 2)
- BBS4 (Bardet-Biedl syndrome 4)
- GHR (growth hormone receptor)
- GHSR (growth hormone secretagogue receptor)
- CSF1 (colony stimulating factor 1)
- PPIB (peptidylprolyl isomerase B)
- GPAM (glycerol-3-phosphate acyltransferase, mitochondrial)
- FOXS1 (forkhead box S1)
- GHRH (growth hormone releasing hormone)
- AGT (angiotensinogen)

Set: positive regulation of multicellular organism growth
Any process that activates or increases the frequency, rate or extent of growth of an organism to reach its usual body size. (Gene Ontology, GO_0040018)
Link: http://amigo.geneontology.org/amigo/term/GO:0040018
